Organism: Homo sapiens
Source: DSigDB
Evidence: approved drug, PubChem bioassay activity

Targets (46):
- ABCB1 (ATP binding cassette subfamily B member 1)
- ADRB2 (adrenoceptor beta 2)
- APAF1 (apoptotic peptidase activating factor 1)
- AR (androgen receptor): Potency 13.8006 uM; AR Potency (uM) 23.4203 uM
- ATAD5 (ATPase family AAA domain containing 5): Potency 11.5774 uM
- ATXN2 (ataxin 2): Potency 31.6228 uM
- CACNA1H (calcium voltage-gated channel subunit alpha1 H)
- CBX1 (chromobox 1): Potency 35.4813 uM
- CHRM1 (cholinergic receptor muscarinic 1)
- CYP19A1 (cytochrome P450 family 19 subfamily A member 1): Potency 30.6379 uM
- CYP1A2 (cytochrome P450 family 1 subfamily A member 2)
- CYP2C19 (cytochrome P450 family 2 subfamily C member 19): Potency 10.0 uM
- CYP2D6 (cytochrome P450 family 2 subfamily D member 6 (gene/pseudogene)): Potency 3.1623 uM; Potency 10.0 uM
- CYP3A4 (cytochrome P450 family 3 subfamily A member 4): Potency 3.1623 uM; Potency 5.0119 uM
- DRD1 (dopamine receptor D1)
- DRD2 (dopamine receptor D2)
- DRD3 (dopamine receptor D3)
- DRD4 (dopamine receptor D4)
- DRD5 (dopamine receptor D5)
- HIF1A (hypoxia inducible factor 1 subunit alpha): Potency 2.5119 uM; Potency 5.0119 uM
- HTR1A (5-hydroxytryptamine receptor 1A)
- HTR2A (5-hydroxytryptamine receptor 2A)
- IDH1 (isocitrate dehydrogenase (NADP(+)) 1): Potency 16.3601 uM
- IL1B (interleukin 1 beta)
- KCNH2 (potassium voltage-gated channel subfamily H member 2): IC50 0.00302 uM; IC50 0.018 uM; IC50 0.0182 uM; Ki 0.042 uM
- MAP4K2 (mitogen-activated protein kinase kinase kinase kinase 2)
- MAPK1 (mitogen-activated protein kinase 1): Potency 25.1189 uM
- MDM2 (MDM2 proto-oncogene)
- MDM4 (MDM4 regulator of p53)
- MMP14 (matrix metallopeptidase 14)
- MPHOSPH8 (M-phase phosphoprotein 8): Potency 22.3872 uM
- MTOR (mechanistic target of rapamycin kinase): Potency 16.4816 uM
- NPSR1 (neuropeptide S receptor 1): Potency 6.3096 uM; Potency 12.5893 uM
- NTSR1 (neurotensin receptor 1)
- OPRD1 (opioid receptor delta 1): IC50 3.76 uM
- OPRM1 (opioid receptor mu 1): IC50 0.372 uM
- PIP4K2A (phosphatidylinositol-5-phosphate 4-kinase type 2 alpha)
- PPARD (peroxisome proliferator activated receptor delta): Potency 33.4889 uM
- PPARG (peroxisome proliferator activated receptor gamma): Potency 34.6654 uM
- RXRA (retinoid X receptor alpha): Potency 17.7828 uM
- SLC22A2 (solute carrier family 22 member 2): IC50 34.2 uM
- STK33 (serine/threonine kinase 33)
- TDP1 (tyrosyl-DNA phosphodiesterase 1): Potency 6.6838 uM; Potency 14.581 uM; Potency 25.4789 uM; Potency 32.076 uM
- THPO (thrombopoietin): Potency 10.0 uM
- TP53 (tumor protein p53): Potency 15.8489 uM; Potency 25.1189 uM
- XBP1 (X-box binding protein 1): Absolute IC50 (XBP1) 10.0 uM

Compound: pimozide
